Organism: Homo sapiens
Source: miEAA, NPInter mature

microRNAs (118):
- hsa-miR-106a-3p
- hsa-miR-106b-3p
- hsa-miR-1225-3p
- hsa-miR-1231
- hsa-miR-1243
- hsa-miR-1245a
- hsa-miR-1264
- hsa-miR-1269a
- hsa-miR-1272
- hsa-miR-1283
- hsa-miR-130a-3p
- hsa-miR-1321
- hsa-miR-1322
- hsa-miR-137-3p
- hsa-miR-138-2-3p
- hsa-miR-139-3p
- hsa-miR-142-3p
- hsa-miR-1468-5p
- hsa-miR-154-3p
- hsa-miR-17-3p
- hsa-miR-183-3p
- hsa-miR-1910-5p
- hsa-miR-200c-3p
- hsa-miR-202-3p
- hsa-miR-205-3p
- hsa-miR-2053
- hsa-miR-20a-3p
- hsa-miR-20b-3p
- hsa-miR-216a-3p
- hsa-miR-2278
- hsa-miR-23a-3p
- hsa-miR-23b-3p
- hsa-miR-29a-3p
- hsa-miR-29b-2-5p
- hsa-miR-29c-3p
- hsa-miR-302a-3p
- hsa-miR-302b-3p
- hsa-miR-302c-3p
- hsa-miR-302d-3p
- hsa-miR-302e
- hsa-miR-3065-3p
- hsa-miR-30a-3p
- hsa-miR-30d-3p
- hsa-miR-30e-3p
- hsa-miR-3136-5p
- hsa-miR-3179
- hsa-miR-3202
- hsa-miR-335-3p
- hsa-miR-342-3p
- hsa-miR-34b-3p
- hsa-miR-372-3p
- hsa-miR-373-3p
- hsa-miR-380-3p
- hsa-miR-382-3p
- hsa-miR-4255
- hsa-miR-4261
- hsa-miR-4264
- hsa-miR-4277
- hsa-miR-4303
- hsa-miR-4307
- hsa-miR-4314
- hsa-miR-432-3p
- hsa-miR-4328
- hsa-miR-449c-3p
- hsa-miR-455-3p
- hsa-miR-494-3p
- hsa-miR-499a-3p
- hsa-miR-502-3p
- hsa-miR-518d-3p
- hsa-miR-518e-3p
- hsa-miR-518f-3p
- hsa-miR-519a-3p
- hsa-miR-519b-3p
- hsa-miR-519c-3p
- hsa-miR-519d-3p
- hsa-miR-520a-3p
- hsa-miR-520b-3p
- hsa-miR-520c-3p
- hsa-miR-520d-3p
- hsa-miR-520e-3p
- hsa-miR-520f-3p
- hsa-miR-522-3p
- hsa-miR-523-3p
- hsa-miR-524-3p
- hsa-miR-526a-5p
- hsa-miR-526b-3p
- hsa-miR-539-5p
- hsa-miR-544a
- hsa-miR-544b
- hsa-miR-548a-3p
- hsa-miR-548c-3p
- hsa-miR-548d-3p
- hsa-miR-548f-3p
- hsa-miR-548g-3p
- hsa-miR-548o-3p
- hsa-miR-548u
- hsa-miR-548x-3p
- hsa-miR-550a-3p
- hsa-miR-561-3p
- hsa-miR-569
- hsa-miR-570-3p
- hsa-miR-573
- hsa-miR-577
- hsa-miR-579-3p
- hsa-miR-581
- hsa-miR-590-3p
- hsa-miR-596
- hsa-miR-605-5p
- hsa-miR-606
- hsa-miR-622
- hsa-miR-627-5p
- hsa-miR-640
- hsa-miR-657
- hsa-miR-664a-3p
- hsa-miR-892a
- hsa-miR-924
- hsa-miR-93-3p
- hsa-miR-940

microRNA set: GLO1
